ZNF619 (zinc finger protein 619)
Homo sapiens, ChEA3 tissue library, liver

Content: genes co-expressed with the factor in samples of this tissue

Co-expressed genes (300):
KIAA0586 ZNF221 ZNF852 FANCM WDR31 MLANA RP11-99A14.1 CTD-2540L5.9 PPEF2 PACRGL TAF8 ALKBH8 GTPBP10 TRIP11 PDZD9 CTB-159G17.4 RP11-603K19.1 RP11-160A9.3 RP5-1163L11.2 KIAA0825 RP11-829H16.5 ZFP69 DDX10 SH2D6 AC005086.3
RPS16P5 PBRM1 NPAT EYA3 CARF NEMP2 AP4S1 ZNF227 HMGB1P14 ZNF569 PDE12 RPS17P13 ZFAND4 CRACR2A RNGTT ALG11 GTF2A1 ZNF45 SUMO2P8 CBX5P1 HBS1L VPS50 RP11-286N22.8 OTUD4P1 RNF152P1
ZNF717 TEC AC096921.2 RP11-613C6.4 TOGARAM1 CPSF2 NFX1 PARP11 C5orf63 OXNAD1 MLH1 RP13-1056D16.2 RP11-332O19.2 CTD-2179L22.1 SETD2 DNAJC24 GPATCH11 ANKRD44 TMPPE NRSN1 RP11-665C16.1 RAD17P2 C9orf43 AC124914.3 STRN
RP11-484D2.3 RHOQP1 TSEN2 RAD51B LDHAL6CP PHC3 RP1-261D10.1 MDN1 AC008074.1 UBE2CP1 BAZ1A ETF1P2 FAM221A PAXIP1 AC004022.7 KIAA1143 ATR ATAD2B CLASP2 ZW10 STRN3 RP11-767N6.2 HSBP1P1 ZNF780A CYB5R5
MPHOSPH9 GRIN3A NEMF RP4-800G7.3 RP11-592P9.3 TDRD3 ARHGEF12 LYRM7 POU5F1P4 MTND5P14 LRRC34 HELB ZNF662 XRN1 DPY19L1P2 ZNF829 ZNF850 GVQW1 ATP6V0A2 RNF169 SP4 ZNF396 WDR7 NOL9 RP11-173A8.2
CHRM5 HMGB3P9 AC002543.2 ZNF490 STYX HYKK ZNF562 CCNJP2 CFAP69 CTCFL UBR2 RP11-453N18.1 SLC24A4 TBC1D32 PPM1A GABPB2 RP11-274B21.1 KCTD18 PP2D1 RP11-317F20.2 ZMYND19P1 ZNF572 NKAPD1 KIAA2012 MYNN
MTND3P23 AL023806.1 AC136289.1 INTS2 RP11-445J14.1 NOX5 CNOT10 PSMD10P1 UTP15 RP11-723O4.6 SLC60A2 ACAP2 RYR1 RP3-521E19.3 OR7D2 IFT74 BRWD1 RP11-201O14.2 RP11-210K20.6 HACE1 TMED8 USP37 RP11-526D8.11 RP11-330C7.3 MAK
RP11-176H8.1 QRSL1P3 RBBP5 PUS7 PIGFP2 ELMO1 DPY19L1P1 MIS18BP1 LRRC74B ZNF101 VCPIP1 POU5F2 SLCO1B7 TBC1D5 CYB5R4 CRIPTOP6 MIOS HMGB3P14 CCP110 TFDP2 SETP17 CTD-2369P2.10 SNTN CCDC66 LRBA
HECTD1 SOCS4 RP11-188C12.2 PLCG2 CCDC144BP UBR1 TCEA1P2 URB2 MRE11 OR2A3P GPR22 CTC-470E21.1 AC003989.3 LCLAT1 CCDC38 SLC16A7 ZNF451 CCDC138 RP3-354N19.3 CRYZP1 RP5-1021I20.4 TTC12 MYCBP2 YBX1P1 NCOA1
ZNF624 MTCO3P29 CCDC15 TBX20 NCBP1 KBTBD8 RALGAPA1 REV3L AC007327.6 KNOP1P2 PPIP5K2 AFG2A ZNF90P1 AC096949.1 CWF19L2 HMGN1P3 TPP2 S100PBP RP11-568G11.5 RNF20 SHPRH UBR7 ZNF439 APOL4 GFM1
TAF2 IMMP1LP1 PDS5B VPS13D MTATP6P11 RPL31P58 CTC-287O8.1 FLACC1 MCF2L2 MEIOC SHLD2P2 FCF1 ZFP91-CNTF RP11-193I22.2 MTMR12 NOS1 ZNF398 PCNX4 EXOC5 INMT-MINDY4 BRD10 CFTRP1 CCDC158 METTL4 ZNF736
TMEM14EP AC011742.3 PRORP TRMT5 AGO3 G2E3 AC092881.1 TXNDC16 OMG DDX18P5 KLF4P1 SMARCE1P1 MTCO3P11 CMSS1 RAPGEF6 ZNF620 ZNF621 RP11-55K22.2 ZNF169 GOLGA5 SRMP2 DDHD1 MCM9 HUS1 NRDE2
